hereditary spastic paraplegia 6
Rattus norvegicus, Rat Genome Database disease ontology annotations

A hereditary spastic paraplegia that is usually characterized by rapidly progressive and severe spastic paraplegia and has material basis in mutation in the NIPA1 gene on chromosome 15q11.2.

Identifier: DOID:0110811
Synonyms: autosomal dominant familial spastic paraplegia type 3; autosomal dominant spastic paraplegia 6; autosomal dominant spastic paraplegia type 6; familial spastic paraplegia, autosomal dominant 3; FSP3; NIPA1-related condition
Parent terms: is a autosomal dominant disease; is a hereditary spastic paraplegia
Evidence codes: ISO sequence orthology

Genes annotated directly (1):
- Nipa1 (NIPA magnesium transporter 1): ISO from CTD; ISO from OMIM; ISO from ClinVar PMID:14508710
